Organism: Homo sapiens
Source: Enrichr library BioPlex 2017
Set type: proteins that physically interact with the named protein or belong to its complex
Resource: http://bioplex.hms.harvard.edu/

Genes (65):
PRG3, ZNG1A, KIAA0586, IL17A, OS9, BCOR, C5orf34, ICE2, KIAA1671, ZPBP2, TEDC1, MCM8, TRPS1, EIF4E2, SIMC1, MAP7D2, SUSD4, DDX11, BCAS3, TUBA4A, TBL1X, HAUS5, TTF2, ZNHIT6, HDAC3,
RPS6KA2, PPIP5K2, DYNC2H1, YEATS2, BRIP1, TBCD, LYZL1, SLAMF1, ESPL1, RPS6KA1, SIK2, ZNF318, RICTOR, ACAD11, NR3C1, HTT, MAP7, RPS6KA3, CCDC88A, TASOR, MKS1, ZBTB33, GTSE1, ANKHD1, TUBB1,
PLCH1, TBL1XR1, USP54, DNASE2B, PRMT2IP, ZNF644, LRIF1, PLEKHA5, DDX11L8, PKN3, SMG8, IQGAP3, IDS, HASPIN, NCOR1

Set: IL17RA
